Organism: Homo sapiens
Source: Rat Genome Database disease ontology annotations
Evidence codes: IAGP association of genotype and phenotype

Genes annotated directly (1):
- C2orf69 (chromosome 2 open reading frame 69): IAGP from ClinVar; IAGP from OMIM; IAGP from ClinVar PMID:25741868

Disease: combined oxidative phosphorylation deficiency 53
A combined oxidative phosphorylation deficiency characterized by congenital-to-infantile onset, hypomyelination, microcephaly, liver dysfunction, and recurrent autoinflammation that has material basis in homozygous mutation in the C2ORF69 gene on chromosome 2q33.
Identifier: DOID:0070426
Synonyms: COXPD53; Elbracht-Isikay syndrome; global developmental delay, progressive microcephaly, structural brain abnormalities, and autoinflammation
Parent terms: is a autosomal recessive disease; is a combined oxidative phosphorylation deficiency
